Aminoacyl tRNA synthetases, Class I
Homo sapiens, HGNC gene groups

Identifier: HGNC group 131
Parent terms: subgroup of Aminoacyl tRNA synthetases

Members (19):
MARS2 VARS1 CARS1 EPRS1 IARS2 LARS1 RARS1 RARS2 LARS2 MARS1 EARS2 QARS1 VARS2 CARS2 WARS2 WARS1 YARS1 IARS1 YARS2
